GO term: adenylosuccinate synthase activity
Species: Candida albicans SC5314
Database: Gene Ontology annotations
Description: Catalysis of the reaction: L-aspartate + GTP + IMP = N(6)-(1,2-dicarboxyethyl)-AMP + GDP + 3 H+ + phosphate.
Identifier: GO:0004019
Parent terms: is a ligase activity, forming carbon-nitrogen bonds
Aspect: molecular function
Evidence codes: IBA biological aspect of ancestor

Genes annotated directly (1):
- ADE12 (adenylosuccinate synthase): enables, IBA
